Organism: Mus musculus
Source: Gene Ontology annotations
Aspect: molecular function
Evidence codes: IBA biological aspect of ancestor; IDA direct assay; IEA electronic annotation; ISO sequence orthology; ISS sequence or structural similarity

Genes annotated directly (3):
- Pde1a (phosphodiesterase 1A, calmodulin-dependent): enables, IDA PMID:15901640; IBA; IEA; ISO; 1 more
- Pde1b (phosphodiesterase 1B, Ca2+-calmodulin dependent): enables, ISS; IBA; ISO; ISO PMID:7568196
- Pde1c (phosphodiesterase 1C): enables, IDA PMID:19741056; IDA PMID:8810348; IBA; ISO; 2 more

GO term: calmodulin-activated dual specificity 3',5'-cyclic-GMP, 3',5'-cyclic-AMP phosphodiesterase activity
Catalysis of the reactions: 3',5'-cyclic AMP + H2O = AMP + H+ and 3',5'-cyclic GMP + H2O = GMP + H+; this activity is activated by binding to calcium-bound calmodulin.
Identifier: GO:0004117
Parent terms: is a 3',5'-cyclic-AMP phosphodiesterase activity; is a 3',5'-cyclic-GMP phosphodiesterase activity
